Organism: Homo sapiens
Source: miEAA, GO Annotations indirect mature

microRNAs (105):
hsa-miR-30d-5p hsa-miR-892c-5p hsa-miR-654-5p hsa-miR-1288-5p hsa-miR-6867-5p hsa-miR-4689 hsa-miR-6878-3p hsa-miR-129-5p hsa-miR-3196 hsa-miR-4717-5p hsa-miR-7113-5p hsa-miR-1267 hsa-miR-6769b-5p hsa-miR-4326 hsa-miR-30b-5p hsa-miR-3151-5p hsa-miR-203b-3p hsa-miR-1180-3p hsa-miR-6858-5p hsa-miR-4762-5p hsa-miR-6769a-5p hsa-miR-578 hsa-miR-132-3p hsa-miR-7158-3p hsa-miR-92b-5p
hsa-miR-3194-5p hsa-miR-125a-3p hsa-miR-7111-3p hsa-miR-4784 hsa-miR-6881-3p hsa-miR-1233-5p hsa-miR-6790-3p hsa-miR-6816-5p hsa-miR-7855-5p hsa-miR-1295b-3p hsa-miR-5701 hsa-miR-4757-5p hsa-miR-3121-3p hsa-miR-627-3p hsa-miR-33a-3p hsa-miR-6511b-5p hsa-miR-6817-3p hsa-miR-663a hsa-miR-3150b-3p hsa-miR-526b-5p hsa-miR-367-5p hsa-miR-1908-5p hsa-miR-1224-5p hsa-miR-6888-5p hsa-miR-506-5p
hsa-miR-6768-3p hsa-miR-6811-5p hsa-miR-3180 hsa-miR-15a-3p hsa-miR-26a-1-3p hsa-miR-18a-3p hsa-miR-9500 hsa-miR-4680-5p hsa-miR-378a-5p hsa-miR-4753-3p hsa-miR-3915 hsa-miR-1304-5p hsa-miR-7110-3p hsa-miR-5699-3p hsa-miR-30a-5p hsa-miR-4707-3p hsa-miR-431-5p hsa-miR-24-3p hsa-miR-4421 hsa-miR-92a-2-5p hsa-miR-5704 hsa-miR-130b-5p hsa-miR-30c-5p hsa-miR-3164 hsa-miR-26a-2-3p
hsa-miR-574-5p hsa-miR-4635 hsa-miR-6873-3p hsa-miR-671-5p hsa-miR-3180-3p hsa-miR-4505 hsa-miR-3148 hsa-miR-640 hsa-miR-873-5p hsa-miR-3183 hsa-miR-6780a-3p hsa-miR-6769b-3p hsa-miR-140-5p hsa-miR-764 hsa-miR-5787 hsa-miR-30e-5p hsa-miR-4258 hsa-miR-6787-5p hsa-miR-6821-3p hsa-miR-628-5p hsa-miR-4747-3p hsa-miR-10a-5p hsa-miR-541-3p hsa-miR-3934-5p hsa-miR-6731-3p
hsa-miR-99a-5p hsa-miR-4723-3p hsa-miR-8055 hsa-miR-6744-3p hsa-miR-6820-3p

microRNA set: regulation of Fc receptor mediated stimulatory signaling pathway (GO:0060368)
